Organism: Sus scrofa
Source: miEAA, miRBase Seed family mature

microRNAs (2):
ssc-miR-146a-5p, ssc-miR-146b

microRNA set: GAGAACU
